Organism: Homo sapiens
Source: Human Phenotype Ontology gene annotations

Genes with this phenotype in their diseases (1):
- HK1 (hexokinase 1): non-spherocytic hemolytic anemia due to hexokinase deficiency (OMIM:235700, 1/1)

Phenotype: Reduced erythrocyte hexokinase activity
Activity or concentration of hexokinase (EC 2.7.1.1) in red blood cells below the lower limit of normal. Arginase catalyzes the last step of the urea cycle.
Identifier: HP:6000559
Parent terms: is a Abnormal erythrocyte enzyme concentration or activity
